Gene set: Digeorge Syndrome
Organism: Homo sapiens
Source: Harmonizome dataset DisGeNET Gene-Disease Associations
Set type: disease
Association: gene-disease associations curated from genetic association studies
Measurement: genetic association by data aggregation from genome-wide association and other genetic association studies
A T cell deficiency disease that is the result of a large deletion of chromosome 22 which includes the DGS gene needed for development of the thymus and related glands with subsequent lack of T-cell production. (Human Disease Ontology, DOID_11198)
Link: https://www.disgenet.org/browser/0/1/0/C0012236

Genes (93):
- AFP (alpha fetoprotein)
- ALB (albumin)
- ALDH1A2 (aldehyde dehydrogenase 1 family member A2)
- APOL1 (apolipoprotein L1)
- ARSA (arylsulfatase A)
- ARVCF (ARVCF delta catenin family member)
- ATXN2 (ataxin 2)
- BCL2 (BCL2 apoptosis regulator)
- BCR (BCR activator of RhoGEF and GTPase)
- BMP4 (bone morphogenetic protein 4)
- C19orf12 (chromosome 19 open reading frame 12)
- CD27 (CD27 molecule)
- CDC45 (cell division cycle 45)
- CECR2 (CECR2 histone acetyl-lysine reader)
- CELF2 (CUGBP Elav-like family member 2)
- CHD7 (chromodomain helicase DNA binding protein 7)
- CHRD (chordin)
- CHRNA7 (cholinergic receptor nicotinic alpha 7 subunit)
- CIC (capicua transcriptional repressor)
- CLTC (clathrin heavy chain)
- COMT (catechol-O-methyltransferase)
- CPO (carboxypeptidase O)
- CRKL (CRK like proto-oncogene, adaptor protein)
- CTNNB1 (catenin beta 1)
- DERL3 (derlin 3)
- DGCR2 (DiGeorge syndrome critical region gene 2)
- DGCR6 (DiGeorge syndrome critical region gene 6)
- DGCR6L (DiGeorge syndrome critical region gene 6 like)
- DGCR8 (DGCR8 microprocessor complex subunit)
- DICER1 (dicer 1, ribonuclease III)
- DNAJC13 (DnaJ heat shock protein family (Hsp40) member C13)
- DOCK1 (dedicator of cytokinesis 1)
- EDN1 (endothelin 1)
- ELN (elastin)
- ESS2 (ess-2 spliceosome associated protein)
- EYA1 (EYA transcriptional coactivator and phosphatase 1)
- FBXO7 (F-box protein 7)
- FGF8 (fibroblast growth factor 8)
- FOXI3 (forkhead box I3)
- FOXN1 (forkhead box N1)
- GATA3 (GATA binding protein 3)
- GBA1 (glucosylceramidase beta 1)
- GCOM1 (GCOM1, MYZAP-POLR2M combined locus)
- GNB1L (G protein subunit beta 1 like)
- GP1BB (glycoprotein Ib platelet subunit beta)
- GSC2 (goosecoid homeobox 2)
- HIRA (histone cell cycle regulator)
- HOXA3 (homeobox A3)
- HTRA2 (HtrA serine peptidase 2)
- IL2 (interleukin 2)
- JMJD1C (jumonji domain containing 1C)
- KAT6A (lysine acetyltransferase 6A)
- LAMC1 (laminin subunit gamma 1)
- LRRK2 (leucine rich repeat kinase 2)
- LZTR1 (leucine zipper like post translational regulator 1)
- MAP3K8 (mitogen-activated protein kinase kinase kinase 8)
- MED15 (mediator complex subunit 15)
- MYZAP (myocardial zonula adherens protein)
- NAAA (N-acylethanolamine acid amidase)
- NDST1 (N-deacetylase and N-sulfotransferase 1)
- NKX2-6 (NK2 homeobox 6)
- NPLOC4 (NPL4 homolog, ubiquitin recognition factor)
- PINK1 (PTEN induced kinase 1)
- PLA2G6 (phospholipase A2 group VI)
- PLXND1 (plexin D1)
- POLR2M (RNA polymerase II subunit M)
- PRDM9 (PR/SET domain 9)
- PRODH (proline dehydrogenase 1)
- RAB39B (RAB39B, member RAS oncogene family)
- RAC2 (Rac family small GTPase 2)
- RANBP1 (RAN binding protein 1)
- RREB1 (ras responsive element binding protein 1)
- SEC24C (SEC24 homolog C, COPII component)
- SEPTIN5 (septin 5)
- SHANK3 (SH3 and multiple ankyrin repeat domains 3)
- SIX1 (SIX homeobox 1)
- SLC25A1 (solute carrier family 25 member 1)
- SLC7A4 (solute carrier family 7 member 4)
- SNCA (synuclein alpha)
- SPECC1L (sperm antigen with calponin homology and coiled-coil domains 1 like)
- SULT1E1 (sulfotransferase family 1E member 1)
- SYVN1 (synoviolin 1)
- TBX1 (T-box transcription factor 1)
- TBX3 (T-box transcription factor 3)
- TBX5 (T-box transcription factor 5)
- TGFBR2 (transforming growth factor beta receptor 2)
- TJP1 (tight junction protein 1)
- TNF (tumor necrosis factor)
- UFD1 (ubiquitin recognition factor in ER associated degradation 1)
- VEGFA (vascular endothelial growth factor A)
- ZAP70 (zeta chain of T cell receptor associated protein kinase 70)
- ZNF366 (zinc finger protein 366)
- ZNF74 (zinc finger protein 74)
